lethal congenital contracture syndrome 7
Xenopus laevis, Alliance of Genome Resources disease annotations

A lethal congenital contracture syndrome characterized by congenital distal joint contractures, polyhydramnios, reduced fetal movements, and severe motor paralysis leading to death early in the neonatal period that has material basis in homozygous mutation in the CNTNAP1 gene on chromosome 17q21.

Identifier: DOID:0061263
Synonyms: LCCS7
Parent terms: is a lethal congenital contracture syndrome
Evidence codes: IEA electronic annotation

Associated genes (1):
- cntnap1.L (contactin associated protein 1 L homeolog): implicated via orthology, IEA based on CNTNAP1 (Hsa)
